# Highly expressed in Sertoli cell

Organism: Homo sapiens
Source: miEAA, Cellular miRNAome Highly expressed mature

microRNAs (11):
hsa-let-7a-5p, hsa-let-7f-5p, hsa-miR-100-5p, hsa-miR-10b-5p, hsa-miR-125b-5p, hsa-miR-127-3p, hsa-miR-143-3p, hsa-miR-21-5p, hsa-miR-22-3p, hsa-miR-26a-5p, hsa-miR-27a-3p
